# phytanic acid metabolic process

Organism: Rattus norvegicus
Source: Gene Ontology annotations
Aspect: biological process
Evidence codes: IEA electronic annotation; ISO sequence orthology; ISS sequence or structural similarity

The chemical reactions and pathways involving phytanic acid.

Genes annotated directly (2):
- Abcd3 (ATP binding cassette subfamily D member 3): involved in, ISS; IEA; ISO
- Hacl1 (2-hydroxyacyl-CoA lyase 1): involved in, ISS; ISO

Identifier: GO:1903512
Synonyms: phytanic acid metabolism
Parent terms: is a long-chain fatty acid metabolic process; is a methyl-branched fatty acid metabolic process
